Disease: sebaceous gland neoplasm
Species: Rattus norvegicus
Database: Alliance of Genome Resources disease annotations
Description: New abnormal growth of tissue in the SEBACEOUS GLANDS.
Identifier: DOID:5759
Synonyms: sebaceous gland neoplasms; sebaceous neoplasm
Parent terms: is a skin benign neoplasm; is a sebaceous gland disease
Child terms with annotated genes: Muir-Torre syndrome (3)
Evidence codes: IEA electronic annotation

Associated genes (1):
- Cdkn1a (cyclin-dependent kinase inhibitor 1A): marker via orthology, IEA based on CDKN1A (Hsa)

Further genes annotated to more specific terms (3):
- Mlh1 (mutL homolog 1)
- Msh2 (mutS homolog 2)
- Fhit (fragile histidine triad diadenosine triphosphatase)
